# visceral mesoderm-endoderm interaction involved in midgut development

Organism: Drosophila melanogaster
Source: Gene Ontology annotations
Aspect: biological process
Evidence codes: IGI genetic interaction; IMP mutant phenotype

The process of cell-cell signaling between visceral mesoderm cells and endoderm cells that is involved in the differentiation of cells in the midgut.

Genes annotated directly (2):
- FoxK (Forkhead box K): involved in, IMP PMID:19075113
- Pngl (PNGase-like): involved in, IGI with dpp PMID:28826503; IGI with tkv PMID:28826503

Identifier: GO:0007495
Synonyms: visceral mesoderm/endoderm interaction
Parent terms: is a cell-cell signaling; part of midgut development
